# shock

Organism: Homo sapiens
Source: Harmonizome dataset GeneRIF Biological Term Annotations
Set type: biological term
Association: gene-biological term associations from literature-supported statements describing functions of genes
Measurement: association by literature curation

Genes (337):
PSMB8, CXCL8, ADRA1A, CST3, SNCA, APP, ABCB1, AKT1, CLU, RIGI, EP300, PENK, ATXN3, SERPINH1, CD40LG, HSF1, MAP3K14, CRP, MAPT, CCL2, HMGB1, GCNT1, DNAJB6, ANGPT1, IRAK1,
PRKCI, HSP90AA2P, TPT1, SPDEF, MAPK8, KRT18, NEWENTRY, VEGFA, CCND1, FCN2, HSP90B1, STK11, HSP90AB1, HSF4, ESR1, MMP2, CFB, TERT, HLA-DRB4, HSPB6, TXN, HSPB8, PIM1, PTGES, IL33,
ADAM17, CASP10, FOS, COMT, YBX1, MGP, CALM1, SNIP1, PRKCD, ITGB4, TNNI3, IL19, NOS2, PSMB9, TAF15, SAA2, HSPA1L, IDO1, SRY, NOS3, RGS3, CDC37, ALPI, SELE, STUB1,
NOD2, ADRB2, CCR3, HIKESHI, DUSP1, TNFSF10, MTOR, TRAP1, H2AX, SOCS1, OSTC, TARP, PTK2, HSPA4, YWHAG, EGFR, VHL, PDIA2, NLRP1, TNFRSF1A, P2RX7, AHR, FHIT, NFATC3, SP1,
TIMP1, SERPINB3, MAPK3, MFRP, SOCS3, PRKD1, ITGA6, ILK, HSPA1A, JUN, PYCARD, TARDBP, ATG7, CFL1, KNG1, RNF207, PGLYRP1, DDAH2, SUGT1, DDB1, GCH1, RAD51, HLA-A, S100B, ADM,
KLF6, PROCR, AVP, CHGA, EPHA2, NFKB1, HEXD, SNCG, FCGR3B, MFAP5, HNRNPM, CSF3, SERPINB4, IL10, LRP1, PSIP1, CDKN2A, TLR3, VWF, FUS, HSPB2, PIK3CG, IL2, SOD1, LNPEP,
HSPA2, MIF, CRH, PARP1, EGLN1, PRKCE, MAPK14, TLR4, FABP1, APOE, KDR, TP53, HSPB1, NLRP3, ATF4, PDCD1, SIGLEC9, TF, IDH2, IL18, PRF1, HSPA8, MMP9, YWHAE, IL1R1,
VCAM1, FCGR1A, LCN2, CIRBP, RCOR1, NCOA6, F3, TLR2, VDR, EWSR1, IGF1, MIR122, HUWE1, CMA1, ITGAV, GPX1, CRISPLD2, TPSAB1, MERTK, ALOX15, ST3GAL1, ANGPT2, CLPP, ZFAND2A, SUMO2,
WT1, MASP2, YWHAZ, MAPK1, MARCKS, BGN, THEM4, TRPV2, HSPD1, HSPA1B, OLA1, BMP4, NR3C1, LGR4, PLG, HIF1A, TNK2, SAA1, SDC1, CDK1, ADAMTS13, TUBA1B, TRD, ADORA3, ICAM1,
ENDOG, ERN1, CRYAB, EDN1, NR3C2, CCN2, FOXL2, PRKN, ITGAM, CYP1A1, HSPA9, PTX3, FASLG, THRA, HMOX1, SLC5A1, IL6, HSPBP1, EIF4E, CYP1B1, NFKBIA, CALCA, PRKCG, AOC3, THBS1,
HTT, STAT1, BRCA1, KIR2DS2, PLAUR, HSPE1, RNF7, KLRK1, TREM1, HSPA6, GHRL, PPID, DNAJB1, SELENOP, PROC, MBL2, NFE2L2, ELAVL1, PRNP, MMP1, ATG16L1, SERPINA1, H3C14, TIAM1, LONP1,
SOD2, MYH9, IL1B, HLA-DRB1, CHEK1, CAT, NQO1, PTGDR2, BAG3, MIR223, CD6, HSP90AA1, APLN, CASP1, AZU1, SERPINE1, CRYAA, PROZ, CFL2, TCIM, KIR2DL3, NLRP12, MAP2K6, NPC1L1, MIR499A,
F12, CIITA, SUMO3, HSPH1, FAM162A, H4C14, MRPS12, KCNH2, IFNG, YBX3, MIR1908, AGTRAP, SIRT1, TGFB1, CPB2, THPO, CTSC, MIR34A, IL1RN, MAPKAPK5, THRB, FLT1, HAVCR1, AQP2, FCGR2A,
TAP1, TNFRSF1B, RELA, PAX5, HSF2, TXNIP, PRKDC, NPPB, RPA1, TNF, C5AR1, CASP3
